GO term: positive regulation of natural killer cell cytokine production
Species: Bos taurus
Database: Gene Ontology annotations
Description: Any process that activates or increases the frequency, rate, or extent of natural killer cell cytokine production.
Identifier: GO:0002729
Synonyms: positive regulation of NK cell cytokine production; up regulation of natural killer cell cytokine production; up-regulation of natural killer cell cytokine production; upregulation of natural killer cell cytokine production
Parent terms: is a positive regulation of natural killer cell mediated immunity; is a positive regulation of cytokine production involved in immune response; is a regulation of natural killer cell cytokine production
Regulates: positively regulates natural killer cell cytokine production
Aspect: biological process
Evidence codes: IEA electronic annotation

Genes annotated directly (2):
- CLNK (cytokine dependent hematopoietic cell linker): involved in, IEA
- CD226 (CD226 molecule): involved in, IEA
